# glycine oxidase activity

Organism: Macaca mulatta
Source: Gene Ontology annotations
Aspect: molecular function
Evidence codes: IEA electronic annotation

Catalysis of the reactions: (1) glycine + H2O + O2 = glyoxylate + NH4+ + H2O2; (2) D-alanine + H2O + O2 = pyruvate + NH4+ + H2O2; (3) sarcosine + H2O + O2 = glyoxylate + methylamine + H2O2; (4) N-ethylglycine + H2O + O2 = glyoxylate + ethylamine + H2O2.

Genes annotated directly (1):
- DAO (D-amino acid oxidase): enables, IEA

Identifier: GO:0043799
Synonyms: glycine:oxygen oxidoreductase (deaminating)
Parent terms: is a D-amino-acid oxidase activity
